# cardiac valve regurgitation

Organism: Mus musculus
Source: Mouse Genome Informatics, Mammalian Phenotype annotations of single-gene genotypes

the backward reflux of blood through a cardiac valve, due to insufficiency caused by disease, aging or congenital malformation

Genes whose perturbation gives this phenotype (2):
- Fgfrl1 (fibroblast growth factor receptor-like 1): Fgfrl1<tm1.1Ptew>/Fgfrl1<tm1.1Ptew> PMID:19383940
- Tnf (tumor necrosis factor): Tnf<Bpsm1>/Tnf<+> PMID:26195802

Further genes annotated to more specific terms (26):
Abcc9, Adamts19, Arsb, Cited2, Cplane1, Ctsl, Egfr, Epha3, Erbb3, Fbn1, Galnt1, Gata4, Gja1, Hey2, Idua, Kcnj8, Klf3, Lox, Mus81, Nfatc1, Pcnt, Plce1, Ptcra, Sema3c, tga,
vsd

Identifier: MP:0009384
Synonyms: cardiac valve insufficiency
Parent terms: is a abnormal heart valve physiology
Child terms with annotated genes: atrioventricular valve regurgitation (12); semilunar valve regurgitation (20)
